Organism: Escherichia coli K-12
Source: Gene Ontology annotations
Aspect: molecular function
Evidence codes: IBA biological aspect of ancestor; IDA direct assay; IEA electronic annotation

Genes annotated directly (1):
- argA (N-acetylglutamate synthase): enables, IDA PMID:16890; IDA PMID:17651682; IBA; IEA

GO term: L-glutamate N-acetyltransferase activity, acting on acetyl-L-ornithine as donor
Catalysis of the reaction: N2-acetyl-L-ornithine + L-glutamate = N-acetyl-L-glutamate + L-ornithine.
Identifier: GO:0004358
Synonyms: 2-N-acetyl-L-ornithine:L-glutamate N-acetyltransferase activity; acetyl-L-glutamate:acetyl-L-ornithine transacetylase activity; acetylglutamate-acetylornithine transacetylase activity; acetylglutamic-acetylornithine transacetylase activity; acetylornithine glutamate acetyltransferase activity; alpha-N-acetyl-L-ornithine:L-glutamate N-acetyltransferase activity
Parent terms: is a L-amino-acid N-acetyltransferase activity
